# eukaryotic translation initiation factor 4F complex

Organism: Bos taurus
Source: Gene Ontology annotations
Aspect: cellular component
Evidence codes: IBA biological aspect of ancestor; IEA electronic annotation; ISS sequence or structural similarity

The eukaryotic translation initiation factor 4F complex is composed of eIF4E, eIF4A and eIF4G; it is involved in the recognition of the mRNA cap, ATP-dependent unwinding of the 5'-terminal secondary structure and recruitment of the mRNA to the ribosome.

Genes annotated directly (3):
- EIF4E (eukaryotic translation initiation factor 4E): part of, ISS; IBA
- EIF4G1 (eukaryotic translation initiation factor 4 gamma 1): part of, IBA; IEA
- EIF4G2 (eukaryotic translation initiation factor 4 gamma 2): part of, IBA; IEA; ISS

Genes annotated directly: part of, IBA (5):
- A0A3Q1MRS1
- EIF4A1 (eukaryotic translation initiation factor 4A1)
- EIF4E1B (eukaryotic translation initiation factor 4E family member 1B)
- EIF4E2 (eukaryotic translation initiation factor 4E family member 2)
- EIF4E3 (eukaryotic translation initiation factor 4E family member 3)

Identifier: GO:0016281
Synonyms: cytoplasmic cap-binding complex; eIF-4F
Parent terms: is a RNA cap binding complex; part of cytoplasm
